Gene list: cytosolic part (GO:0044445)
Species: Danio rerio
Database: FishEnrichr library GO Cellular Component 2018
Set type: genes annotated to a Gene Ontology cellular component

Genes (111):
- psmc2 (proteasome 26S subunit, ATPase 2)
- rpl35 (ribosomal protein L35)
- uba52 (ubiquitin A-52 residue ribosomal protein fusion product 1)
- rpl39 (ribosomal protein L39)
- psmc6 (proteasome 26S subunit, ATPase 6)
- rplp1 (ribosomal protein lateral stalk subunit P1)
- rpl13 (ribosomal protein L13)
- cct7 (chaperonin containing TCP1, subunit 7 (eta))
- psmc1b (proteasome 26S subunit, ATPase 1b)
- rplp0 (ribosomal protein, large, P0)
- rpl23a (ribosomal protein L23a)
- nhp2 (NHP2 ribonucleoprotein homolog (yeast))
- rps2 (ribosomal protein S2)
- rps4x (ribosomal protein S4 X-linked)
- rpl32 (ribosomal protein L32)
- mrps18c (mitochondrial ribosomal protein S18C)
- surf6 (surfeit 6)
- rps13 (ribosomal protein S13)
- rsl1d1 (ribosomal L1 domain containing 1)
- rps15a (ribosomal protein S15a)
- rpl29 (ribosomal protein L29)
- rps21 (ribosomal protein S21)
- psmc1a (proteasome 26S subunit, ATPase 1a)
- rpl10 (ribosomal protein L10)
- cct8 (chaperonin containing TCP1, subunit 8 (theta))
- rpl14 (ribosomal protein L14)
- rpl13a (ribosomal protein L13a)
- rpl21 (ribosomal protein L21)
- rps11 (ribosomal protein S11)
- rps27
- rpl19 (ribosomal protein L19)
- rpl38 (ribosomal protein L38)
- rpsa (ribosomal protein SA)
- ikbkg (inhibitor of nuclear factor kappa B kinase regulatory subunit gamma)
- rps8a (ribosomal protein S8a)
- mcts1 (MCTS1 re-initiation and release factor)
- rpl18a (ribosomal protein L18a)
- rpl11 (ribosomal protein L11)
- rsl24d1 (ribosomal L24 domain containing 1)
- psmc5 (proteasome 26S subunit, ATPase 5)
- rpl17 (ribosomal protein L17)
- rpl24 (ribosomal protein L24)
- cct3 (chaperonin containing TCP1, subunit 3 (gamma))
- rps8b (ribosomal protein S8b)
- rpl7 (ribosomal protein L7)
- pkz (protein kinase containing Z-DNA binding domains)
- rps23 (ribosomal protein S23)
- cct2 (chaperonin containing TCP1, subunit 2 (beta))
- rps12 (ribosomal protein S12)
- rpl4 (ribosomal protein L4)
- rack1 (receptor for activated C kinase 1)
- rps19 (ribosomal protein S19)
- chuk (component of inhibitor of nuclear factor kappa B kinase complex)
- rps14 (ribosomal protein S14)
- naa10 (N-alpha-acetyltransferase 10, NatA catalytic subuni)
- rps26l (ribosomal protein S26, like)
- snu13a (SNU13 homolog, small nuclear ribonucleoprotein a (U4/U6.U5))
- psmc3 (proteasome 26S subunit, ATPase 3)
- eif2ak3 (eukaryotic translation initiation factor 2 alpha kinase 3)
- rpl10a (ribosomal protein L10a)
- rpl22l1 (ribosomal protein L22-like 1)
- snu13b (SNU13 homolog, small nuclear ribonucleoprotein b (U4/U6.U5))
- rps16 (ribosomal protein S16)
- cct5 (chaperonin containing TCP1, subunit 5 (epsilon))
- rps28 (ribosomal protein S28)
- rpl35a (ribosomal protein L35a)
- rps15 (ribosomal protein S15)
- rpl27 (ribosomal protein L27)
- rpl8 (ribosomal protein L8)
- rps9 (ribosomal protein S9)
- mrpl1 (mitochondrial ribosomal protein L1)
- rpl5a (ribosomal protein L5a)
- rpl31 (ribosomal protein L31)
- si:dkey-159f12
- rpl18 (ribosomal protein L18)
- rps3 (ribosomal protein S3)
- rps10 (ribosomal protein S10)
- rpl9 (ribosomal protein L9)
- rpl7l1 (ribosomal protein L7-like 1)
- rps7 (ribosomal protein S7)
- rpl12 (ribosomal protein L12)
- rpl15 (ribosomal protein L15)
- cct6a (chaperonin containing TCP1, subunit 6A (zeta 1))
- eif2d (eukaryotic translation initiation factor 2D)
- rps26 (ribosomal protein S26)
- rpl5b (ribosomal protein L5b)
- rpl26 (ribosomal protein L26)
- rpl23 (ribosomal protein L23)
- rpl36a (ribosomal protein L36A)
- rps27a (ribosomal protein S27a)
- rpl30 (ribosomal protein L30)
- pfkfb1 (6-phosphofructo-2-kinase/fructose-2,6-biphosphatase 1)
- rpl36 (ribosomal protein L36)
- si:dkey-96f10
- tcp1 (t-complex 1)
- rpl28 (ribosomal protein L28)
- mrps5 (mitochondrial ribosomal protein S5)
- rps29 (ribosomal protein S29)
- rpl7a (ribosomal protein L7a)
- rpl6 (ribosomal protein L6)
- psmc4 (proteasome 26S subunit, ATPase 4)
- rps27l (ribosomal protein S27 like)
- cct4 (chaperonin containing TCP1, subunit 4 (delta))
- mrps18a (mitochondrial ribosomal protein S18A)
- znf622 (zinc finger protein 622)
- ikbkb (inhibitor of nuclear factor kappa B kinase subunit beta)
- rpl22 (ribosomal protein L22)
- rpl3 (ribosomal protein L3)
- eif2a (eukaryotic translation initiation factor 2A)
- rps5 (ribosomal protein S5)
- eif2ak2 (eukaryotic translation initiation factor 2-alpha kinase 2)
